# 3'-flap endonuclease activity

Organism: Drosophila melanogaster
Source: Gene Ontology annotations
Aspect: molecular function
Evidence codes: ISS sequence or structural similarity

Catalysis of the cleavage of a 3' flap structure in DNA, but not other DNA structures; processes the 3' ends of Okazaki fragments in lagging strand DNA synthesis.

Genes annotated directly (1):
- mus81 (mus81): enables, ISS

Identifier: GO:0048257
Synonyms: 3' flap endonuclease activity
Parent terms: is a DNA endonuclease activity, producing 3'-phosphomonoesters; is a flap endonuclease activity
